postsynaptic specialization assembly
Homo sapiens, Harmonizome dataset SynGO Synaptic Gene Annotations

Set type: biological term
Association: gene-biological terms associations from curated gene annotations
Measurement: association by literature curation

Genes (7):
CRK NLGN1 NLGN3 CRKL NLGN2 DOCK7 NTNG2
